# syndromic X-linked intellectual developmental disorder, Snijders Blok type

Organism: Caenorhabditis elegans
Source: Alliance of Genome Resources disease annotations
Evidence codes: IEA electronic annotation

A syndromic X-linked intellectual disability characterized by mildly to severely impaired intellectual development with variable other features including brain abnormalities, microcephaly, hypotonia, movement disorder and/or spasticity, ventricular enlargement, hypoplasia, and behavioral problems that has material basis in heterozygous or hemizygous mutation in the DDX3X gene on Xp11. It occurs predominantly in females.

Associated genes (2):
- laf-1 (ATP-dependent RNA helicase laf-1): implicated via orthology, IEA based on DDX3X (Hsa), Ddx3x (Mmu)
- vbh-1 (RNA helicase): implicated via orthology, IEA based on DDX3X (Hsa), Ddx3x (Mmu)

Identifier: DOID:0070777
Synonyms: DDX3X-RELATED CONDITION; DDX3X-RELATED DISORDERS; DDX3X-RELATED NEURODEVELOPMENTAL DISORDER; DDX3X-RELATED X-LINKED INTELLECTUAL DISABILITY; INTELLECTUAL DEVELOPMENTAL DISORDER, X-LINKED, SYNDROMIC, SNIJDERS BLOK TYPE; INTELLECTUAL DISABILITY, X-LINKED 102
Parent terms: is a syndromic X-linked intellectual disability
